SPC25
Saccharomyces cerevisiae, YeastEnrichr library PPI Hubs BioGRID 2018

Set type: interaction partners of the named gene

Genes (117):
- CIK1 (Cik1p)
- RPT5 (proteasome regulatory particle base subunit RPT5)
- UBR2 (putative ubiquitin-protein ligase UBR2)
- NIP100 (Nip100p)
- CYC8 (transcription regulator CYC8)
- AHK1 (Ahk1p)
- VPS52 (Vps52p)
- FRT1 (Frt1p)
- CNN1 (centromere-binding protein CNN1)
- PHO23 (Pho23p)
- BSC5 (Bsc5p)
- FAR7 (Far7p)
- NNF2 (Nnf2p)
- ETP1 (Etp1p)
- GCR1 (transcription regulator GCR1)
- SSD1 (mRNA-binding translational repressor SSD1)
- DYN1 (dynein heavy chain)
- NNF1 (MIND complex subunit NNF1)
- FKH1 (forkhead family transcription factor FKH1)
- TYE7 (Tye7p)
- MDM36 (Mdm36p)
- SPC105 (kinetochore-microtubule binding complex subunit SPC105)
- IRC3 (double-stranded DNA-dependent ATPase)
- END3 (End3p)
- DSN1 (MIND complex subunit DSN1)
- ASK10 (Ask10p)
- SOK2 (Sok2p)
- STU1 (Stu1p)
- JNM1 (Jnm1p)
- DEP1 (Rpd3L histone deacetylase complex subunit DEP1)
- NDC80 (kinetochore-associated Ndc80 complex subunit NDC80)
- DHH1 (DExD/H-box ATP-dependent RNA helicase DHH1)
- SNF6 (Snf6p)
- STP22 (ubiquitin-binding ESCRT-I subunit protein STP22)
- RPT6 (proteasome regulatory particle base subunit RPT6)
- GOLGA2
- SPC72 (gamma-tubulin complex subunit SPC72)
- NUF2 (kinetochore-associated Ndc80 complex subunit NUF2)
- HEK2 (Hek2p)
- SWI1 (Swi1p)
- RDS2 (gluconeogenesis transcription factor RDS2)
- CDC36 (CCR4-NOT core subunit CDC36)
- C1ORF94
- CTF19 (Ctf19p)
- SPC110 (Spc110p)
- UBC4 (E2 ubiquitin-conjugating protein UBC4)
- MUM2 (Mum2p)
- BDF1 (chromatin-binding protein BDF1)
- MAD1 (coiled-coil domain-containing protein MAD1)
- PRP40 (snoRNA-splicing protein PRP40)
- DAD4 (Dad4p)
- MCM16 (Mcm16p)
- MND2 (Mnd2p)
- PUF3 (mRNA-binding protein PUF3)
- ASE1 (Ase1p)
- NUP62
- STB2 (Stb2p)
- NUP82 (linker nucleoporin NUP82)
- NSL1 (MIND complex subunit NSL1)
- YPL257W (uncharacterized protein)
- RALBP1
- PAT1 (deadenylation-dependent mRNA-decapping factor PAT1)
- PAC1 (Pac1p)
- NDL1 (Ndl1p)
- THP2 (Thp2p)
- SWI5 (DNA-binding transcription factor SWI5)
- DAL80 (Dal80p)
- MPS1 (serine/threonine/tyrosine protein kinase MPS1)
- NOP53 (Nop53p)
- CEF1 (Cef1p)
- NSI1 (Nsi1p)
- ATG36 (Atg36p)
- SLF1 (Slf1p)
- MBP1 (transcription factor MBP1)
- CCR4 (CCR4-NOT core exoribonuclease subunit CCR4)
- KRT15
- HDA2 (Hda2p)
- YBP2 (Ybp2p)
- MED6 (mediator complex subunit MED6)
- SLX5 (SUMO-targeted ubiquitin ligase complex subunit SLX5)
- SPC25 (kinetochore-associated Ndc80 complex subunit SPC25)
- GZF3 (Gzf3p)
- RSC30 (Rsc30p)
- IKZF3
- STE50 (Ste50p)
- MFG1 (Mfg1p)
- HMS2 (Hms2p)
- SPC34 (Spc34p)
- SSP1 (Ssp1p)
- SRP54 (RNA-binding signal recognition particle subunit SRP54)
- SGF73 (deubiquitination module subunit SGF73)
- ATG20 (Atg20p)
- PRP9 (SF3a splicing factor complex subunit PRP9)
- SKN7 (kinase-regulated stress-responsive transcription factor SKN7)
- RLF2 (Rlf2p)
- EPL1 (Epl1p)
- SRO9 (Sro9p)
- TSC11 (TORC2 complex subunit TSC11)
- KOG1 (ubiquitin-binding TORC1 subunit KOG1)
- LAM4 (Lam4p)
- YLR031W (uncharacterized protein)
- KEG1 (Keg1p)
- ADA2 (chromatin-binding transcription regulator ADA2)
- PAN3 (PAN-complex poly(A)-binding subunit PAN3)
- NAP1 (histone chaperone NAP1)
- KIN3 (serine/threonine protein kinase KIN3)
- SPC24 (kinetochore-associated Ndc80 complex subunit SPC24)
- MTW1 (MIND complex subunit MTW1)
- USHBP1
- PXR1 (telomerase inhibitor)
- ARO4 (3-deoxy-7-phosphoheptulonate synthase ARO4)
- SDS3 (Sds3p)
- YKE2 (tubulin-binding prefolding complex subunit YKE2)
- DIA4 (putative serine--tRNA ligase DIA4)
- MCM21 (Mcm21p)
- GYP5 (GTPase-activating protein GYP5)
- SDD4 (Sdd4p)
